Organism: Homo sapiens
Source: miEAA, miRTarBase mature

microRNAs (15):
- hsa-miR-181d-5p
- hsa-miR-4494
- hsa-miR-4262
- hsa-miR-5100
- hsa-let-7e-5p
- hsa-miR-144-5p
- hsa-miR-892c-5p
- hsa-miR-181c-5p
- hsa-miR-4704-5p
- hsa-miR-181a-5p
- hsa-miR-8064
- hsa-miR-3942-3p
- hsa-miR-543
- hsa-miR-181b-5p
- hsa-miR-19a-3p

microRNA set: WDFY3
